Organism: Rattus norvegicus
Source: Rat Genome Database disease ontology annotations
Evidence codes: ISO sequence orthology

Genes annotated directly (2):
- Csf1r (colony stimulating factor 1 receptor): ISO from CTD; ISO from OMIM; ISO from ClinVar PMID:17576681
- Aars1 (alanyl-tRNA synthetase 1): ISO from ClinVar PMID:31775912

Disease: adult-onset leukoencephalopathy with axonal spheroids and pigmented glia
A leukodystrophy that is characterized by progressive dementia, apraxia, apathy, impaired balance, parkinsonism, spasticity and epilepsy and has material basis in heterozygous mutation in the CSF1R gene on chromosome 5q32.
Identifier: DOID:0080523
Synonyms: adult-onset leukodystrophy with neuroaxonal spheroids; ALSP; autosomal dominant leukoencephalopathy with neuroaxonal spheroids; familial dementia, Neumann type; familial progressive subcortical gliosis; GLIOSIS, FAMILIAL PROGRESSIVE SUBCORTICAL
Parent terms: is a autosomal dominant disease; is a leukodystrophy; is a Leukoencephalopathies
